# HIVEP2 (HIVEP zinc finger 2)

Organism: Homo sapiens
Source: ChEA3 tissue library, fibroblast
Content: genes co-expressed with the factor in samples of this tissue

Co-expressed genes (300):
AFF4, SPTBN1, WDFY3, AKAP11, SYNE1, PCNX1, ZNF609, HERC1, BIRC6, CDR1, SBF2, MED13, RORA, BLTP1, MYCBP2, ROBO1, TAOK1, UTRN, ARHGEF12, KIF1B, PIK3R1, SECISBP2L, ASH1L, FOXK1, KIDINS220,
APC, XPR1, NR1D1, LNPEP, TMOD2, CHST11, NCAM2, ZBTB4, NRXN2, KMT2A, PDE4DIP, DICER1, GPRIN3, TET2, RARB, CLASP2, VPS13D, CRY2, TTBK1, SIK3, RC3H2, HECTD4, DUSP8, DCLK1, ANKRD17,
KIF5C, GRM5, NCOA1, UBR5, RALGAPB, MAP3K10, SLC23A2, MED13L, ZZEF1, MYO5A, SMCR8, KMT2C, SPTAN1, SNAP25, DYNC1H1, BRAF, FAT4, WAC, ZC3H12C, DUSP26, CEP170, SNAP91, TBC1D9, RANBP2, UBR4,
MIA3, PEAK1, CLTC, FAM168A, ADGRB3, BCL2L1, CEP350, GUCY1A2, NBL1, STRN, NOTCH2, RIMBP2, RLF, FEM1B, TCF20, CLASP1, CSRNP3, R3HDM2P1, SOD2, DLX2, ITPR1, PCSK1N, IGF1, MTCL3, GRIA2,
SBF1, ZDBF2, CEP85L, SCAF8, THRA, DST, MYT1L, FAT1, DLX1, ARHGAP21, ETS1, CAMK4, SPG11, NRSN1, ARHGAP32, HLF, RALGAPA1, NF1, WNK1, KBTBD11, MYO1B, PHF3, BRSK1, NCOA3, PITPNM1,
SLC4A10, GSK3B, CXCL1, KRTAP5-2, TSHZ2, NBEA, DDR2, RUFY3, MGA, ARHGAP35, TRIP12, PEG10, BLOC1S6, FBXL21P, SPIRE1, HIPK1, PSD3, MEF2C, HECTD1, EXOC4, RLIM, KDM5C, GTPBP1, TRIM9, CH17-472G23.4,
DDX6, CNTN1, THSD7A, GBF1, CYFIP2, ADGRB2, PICALM, SERTAD2, NAV1, COL25A1, CAMSAP2, SCAMP5, AP1G1, FAT3, LRP1B, ATRN, HLA-B, SAMD4A, LMTK2, ZSWIM8, DOCK3, SMG1, AMOTL1, JUN, RRAGD,
BRINP1, FMNL3, LAMA4, APBB1, PPP1R9B, CPNE4, SCRT1, REV3L, ZFP91, ATP9A, UBQLN1, DOCK10, MAML2, RASSF8, NSG2, NCAM1, PSD, AKT3, ASXL2, TANC1, RNF169, PDE3A, ATRNL1, DDX24, KRT8P46,
CHD8, NRIP1, ANK2, NFKB1, OLFM3, DTX3, RABEP1, PPFIA2, AMBRA1, PALM2AKAP2, IL6, MAP4K4, AHR, BRINP2, GASK1B, PAFAH1B1, TBC1D8B, TRAPPC10, HAND2, KIAA0513, ZFAT, SETX, CDC42BPB, ABCD2, NCKAP1,
ATG2B, BRD2, VPS13C, HR, PATL1, PRSS12, EPB41L3, HIPK3, AC012078.2, GNB1, MACF1, LATS1, ADD1, CPE, AREL1, YWHAG, TRPS1, SMARCA2, SUSD4, CPEB4, MECP2, IRF2BP1, FZD1, ATXN1L, KIAA1328,
MTOR, EIF4G3, SH3PXD2B, NFAT5, RGPD8, CEP120, SPAG9, GIGYF2, EFR3A, TNFAIP3, USP32, STMN4, GPC5, TRIL, NBAS, MLLT6, RAD23B, FOXO3, CXCL2, ABHD2, SCRN1, PPM1L, EP300, DCLK2, ARHGEF11,
DYRK2, HUWE1, PPP1R12B, PDE4D, ABR, HS6ST3, DLG4, MYH15, ARHGAP5, ZC3H6, AVL9, NSD3, KLF7, CLCN4, GDF11, DENND5A, PIP4K2B, WDR82, BMF, PPFIBP1, MATR3, SLK, SACS, PLCXD2, FKBP8
